PMC7592539-12885 2020 7456 MOESM4 ESM.xlsx-Sup TableS3 LMS Del Genes Conf-12Q13 11 TP63
Homo sapiens, Enrichr library Rummagene transcription factors

Study: PMC7592539
Set type: gene sets mined from supplementary tables of open-access papers
Resource: https://rummagene.com/

Genes (556):
SPRYD4, TAS2R10, ETV6, KCNJ8, PDE3A, PRB4, PIK3C2G, B4GALNT3, DHH, ATF7IP, FAM90A14, KRAS, BHLHE41, DENND5B, TAS2R36, FKBP4, AQP6, PCED1B, DDX11, OR6C1, NTF3, PRICKLE1, PPHLN1, PRIM1, SLC2A3,
A2M, OR10AD1, FAM90A12, IFFO1, RASSF8, KMT2D, H4C9, ABCC9, SLC15A5, CALCOCO1, ITGA5, PPFIBP1, PYROXD1, DIP2B, AMIGO2, KRT79, PLCZ1, ATP5MC2, TAS2R42, SMARCD1, BIN2, CLEC4C, CD163, DPPA3, IRAG2,
TMEM52B, HOXC13, MANSC1, TAS2R30, TESPA1, SLCO1C1, STAT6, TAS2R31, BCDIN3D, ATF7, HOXC12, MMP19, MUC19, HOXC10, IGFBP6, AKAP3, KRT80, DGKA, WNT1, ERP27, ACSM4, CELA1, TAS2R43, PUS7L, H4C5,
ADCY6, RAD51AP1, PLBD1, PDE6H, SLC38A2, ARID2, CD63, FGF23, NECAP1, CREBL2, LMNTD1, IRAK4, KLHL42, CCDC184, GABARAPL1, C1R, KRT76, TAS2R45, ABCD2, ITPR2, SLC48A1, LARP4, ITGA7, KRT5, TWF1,
PRR13, SPSB2, SLC38A4, DNM1L, KRT72, LRTM2, FAM90A17, ACVR1B, OR6C74, RESF1, MYL6B, SLCO1B7, FGD4, COX14, CLEC4E, GXYLT1, ATG101, PRKAG1, ITGB7, STK38L, FAM90A13, CLEC4D, SMUG1, PMEL, TAS2R33,
GNB3, BCAT1, CAPZA3, H4C3, GPRC5D, MGST1, PRB1, TAS2R46, ZCRB1, SMARCC2, RDH16, NPFF, PTPRO, CRACR2A, CD9, TMEM106C, NEUROD4, ING4, CLEC1B, AICDA, WNK1, ACKR5, CPNE8, ARHGDIB, RERGL,
RIMKLB, SLC2A13, SLC6A13, DCP1B, GTSF1, DDX47, NELL2, LTBR, DERA, FAM90A16, NABP2, PDE1B, H4C16, LMO3, OR9K2, PTHLH, ZNF641, SLC11A2, PTGES3, FIGNL2, LIMA1, LRRC23, BAZ2A, C1QL4, ATN1,
AQP2, H4C15, OR6C75, DDX12P, SPRYD3, SENP1, SCN8A, GALNT6, TAS2R14, APOF, RARG, TEAD4, MAP3K12, PHB2, CSAD, CACNA2D4, RAPGEF3, TAMALIN, HOXC8, AMHR2, CCND2, KCNA6, H2AJ, TMPRSS12, FAM90A18,
FBXL14, MGP, REP15, KRT75, PZP, OLR1, ADAMTS20, NCAPD2, VAMP1, ERGIC2, ANO6, FAM90A5, COPS7A, SARNP, IAPP, TAS2R19, KRT78, FAM90A26, USP5, BMAL2, DNAJC14, SCNN1A, KRT71, RHEBL1, CLEC1A,
COQ10A, H4C6, SP1, SSPN, HOXC4, LETMD1, BLOC1S1, LPCAT3, TIGAR, SMCO3, KRT81, GRIN2B, FMNL3, VDR, NRIP2, LMBR1L, LRP6, LRRK2, CBX5, DAZAP2, CD4, FAR2, FAM90A1, GPD1, IKZF4,
COL2A1, P3H3, DBX2, APOBEC1, PTPN6, NR4A1, OR6C76, ETNK1, AAAS, MANSC4, KRT1, ANP32D, H4C11, KLRC4, SMAGP, FAM90A15, OR10P1, KRT73, GYS2, LALBA, M6PR, BCL2L14, ORMDL2, RAD52, CLEC7A,
ALG10, SMCO2, H4C14, MRPL51, PA2G4, GOLT1B, POU6F1, HNRNPA1L2, C2CD5, KRT18, EPS8, PRB2, CLEC2D, TSPAN9, SLC2A14, NACA, CD27, ZNF385A, MYL6, CLEC9A, RDH5, CLEC12A, KRT77, CLEC12B, CLEC6A,
KLRC1, NCKAP1L, C1RL, ATF1, KCNA5, TMEM117, GPR84, BICD1, ENO2, H4C12, DNAI7, HOXC11, KCNA1, SLCO1B3, STAT2, ALG10B, TUBA1C, SYT10, ANO2, PRPF40B, PRPH, FAM90A24, DDX11L8, EMP1, SLC39A5,
ARF3, MRPS35, CSRNP2, LDHB, RHNO1, SOAT2, KRT6B, ETFRF1, ANKRD52, KRT82, CMAS, NCKAP5L, CCDC77, PRH2, CACNB3, TAS2R7, PYM1, ACVRL1, C1S, YAF2, RECQL, AQP5, RBMS2, NFE2, HIGD1C,
RACGAP1, SDR9C7, DYRK4, GDF11, PHC1, FAM90A19, RPS26P11, H4C4, PCBP2, KRT4, ACRBP, RPAP3, BORCS5, TROAP, FAM90A7, RERG, STRAP, SOX5, INTS13, SINHCAF, KRT86, ANKRD33, PIANP, APOLD1, CLSTN3,
PAN2, NINJ2, SP7, KLRD1, PTMS, HOXC5, SPATS2, PDZRN4, NEMP1, SUOX, GAPDH, SLCO1A2, OR6C3, ENDOU, NDUFA9, FAM186A, ZC3H10, PLEKHG6, KRT6A, ATP5F1B, TM7SF3, KRT8, NAB2, WNT5B, RNF41,
WBP11, RND1, LAG3, FAM90A23, NANOGP1, ITFG2, HOXC9, CS, SPX, FAM90A9, TNFRSF1A, CCNT1, FAM90A2P, KLRC4-KLRK1, ASB8, GABARAPL3, HSD17B6, DDX23, MLF2, PFKM, ASIC1, PRB3, KDM5A, MYG1, PRH1,
STYK1, NANOG, MYO1A, VWF, PPP1R1A, SLCO1B1, LPAR5, PKP2, CCDC91, TNS2, NANOGP8, ESYT1, TSPAN11, ART4, TAS2R50, PLEKHA5, IL23A, CDCA3, CNPY2, KRT2, KRT74, H4C2, IPO8, KRT7, H4C8,
GDF3, KLRB1, WNT10B, TIMELESS, AMN1, TAPBPL, KRT85, IQSEC3, DUSP16, ZNF384, KRT84, SLC4A8, CD69, GPR162, OR2AP1, H1-7, YBX3, COPZ1, FAM90A10, SLC38A1, YARS2, FAM186B, TPI1, H4C1, C3AR1,
FAM90A8, GPRC5A, PFDN5, HDAC7, CNTN1, TAC3, HNRNPA1, SLC6A12, H4C13, GSG1, KIF21A, KLRG1, ZNF740, MFAP5, MCRS1, TAS2R13, EMG1, MIP, DDN, TMTC1, RPS26, CAPRIN2, OR6C70, KRT83, KCNH3,
KANSL2, AEBP2, ETFBKMT, FOXM1, NOP2, PEX5, TARBP2, OR6C6, CACNA1C, CHD4, FAM234B, ESPL1, TAS2R20, ZBTB39, EIF4B, FKBP11, TMBIM6, FAM90A27P, CLEC4A, FGFR1OP2, FOXJ2, HEBP1, PRMT8, MED21, GLS2,
ERC1, FAM90A20, KRT6C, HNRNPA1L3, TUBA1A, FAIM2, TULP3, TUBA1B, HOXC6, ERBB3, OR6C65, CERS5, KLRC2, CDKN1B, DRC2, FGF6, SCAF11, MAGOHB, PARP11, OR6C2, KLRK1, RAB5B, ST8SIA1, GPR19, ADIPOR2,
DNAJC22, CDK2, TFCP2, FAM90A22, SLC61A1, GUCY2C
